Organism: Homo sapiens
Source: Enrichr library Rummagene signatures
Set type: gene sets mined from supplementary tables of open-access papers
Resource: https://rummagene.com/

Labelled up (16):
MAPK10, SERPINE1, IL1B, IL6, COL1A1, FOXO1, COL4A6, FN1, VEGFA, PRKCD, CCL2, VCAM1, PLCD1, EGR1, COL1A2, JUN

Gene list: PMC7772531-mmc1.xlsx-DOWN LGG - UP GBM-Unnamed 7
Study: PMC7772531
